Organism: Gallus gallus
Source: Gene Ontology annotations
Aspect: biological process
Evidence codes: IEA electronic annotation

Genes annotated directly: involved in, IEA (11):
CHST4, CTSH, EGF, FGF10, FGF23, ITGAV, MAPK3, MYC, SOX9, WNK4, ZFP36L2

GO term: ERK1 and ERK2 cascade
A MAPK cascade containing at least the ERK1 or ERK2 MAP kinases. It starts with the activation of a MAP3K, and the consecutive activation of a MPK2K and of ERK1 or ERK2. The cascade can also contain an additional tier: the upstream MAP4K. The kinases in each tier phosphorylate and activate the kinase in the downstream tier. The ERK1/ERK2 cascade is activated by mitogens, growth factors, G protein-coupled receptors, and results in cellular responses such as cell proliferation, cell differentiation and development.
Identifier: GO:0070371
Synonyms: ERK1 and ERK2 signaling pathway; ERK1 and ERK2 signalling pathway; ERK1/2 cascade; extracellular signal-regulated kinase 1/2 (ERK1/2) cascade; extracellular signal-regulated kinase 1/2 cascade
Parent terms: is a MAPK cascade
